DEAD/H-box RNA helicase binding
Mus musculus, Gene Ontology annotations

Binding to a DEAD/H-box RNA helicase.

Identifier: GO:0017151
Parent terms: is a enzyme binding
Aspect: molecular function
Evidence codes: IEA electronic annotation; IPI physical interaction; ISO sequence orthology

Genes annotated directly (6):
- Casc3 (exon junction complex subunit): enables, ISO
- Etv3 (ets variant 3): enables, IPI with UniProtKB:Q9UHI6 PMID:12007404
- Pot1a (protection of telomeres 1A): enables, ISO
- Pot1b (protection of telomeres 1B): enables, ISO
- Sp7 (Sp7 transcription factor 7): enables, IPI with UniProtKB:Q08211 PMID:17303075
- Zc3hav1 (zinc finger CCCH type, antiviral 1): enables, ISO PMID:21102435

Genes annotated directly: enables, IEA; ISO (4):
Smad3 Drosha Smad1 Smad5
